GO term: enzyme binding
Species: Danio rerio
Database: Gene Ontology annotations
Description: Binding to an enzyme, a protein with catalytic activity.
Identifier: GO:0019899
Parent terms: is a protein binding
Child terms with annotated genes: protease binding (10); adenylate cyclase binding (1); kinase binding (123); phosphatase binding (33); acrosin binding (8); histone acetyltransferase binding (2); histone deacetylase binding (12); phospholipase binding (1); ubiquitin-like protein ligase binding (27); ubiquitin-like protein conjugating enzyme binding (18); nitric-oxide synthase binding (2); GTPase binding (120); ATPase binding (7); RNA polymerase binding (23); DNA polymerase binding (2); histone methyltransferase binding (1)
Aspect: molecular function
Further genes annotated only to more specific terms: 384
Evidence codes: IBA biological aspect of ancestor; IEA electronic annotation

Genes annotated directly (1):
- rps19bp1 (ribosomal protein S19 binding protein 1): enables, IBA

Genes annotated directly: enables, IEA (12):
dis3l, kdm1a, ptena, ptenb, rasa1a, rasa1b, tbc1d12a, tbc1d12b, tbc1d14, tspan10, tspan33a, tspan33b
